# Anterior Myocardial Infarction

Organism: Homo sapiens
Source: Harmonizome dataset DisGeNET Gene-Disease Associations
Set type: disease
Association: gene-disease associations curated from genetic association studies
Measurement: genetic association by data aggregation from genome-wide association and other genetic association studies

Genes (43):
- ACE (angiotensin I converting enzyme)
- ADAM17 (ADAM metallopeptidase domain 17)
- AGT (angiotensinogen)
- AGTR1 (angiotensin II receptor type 1)
- ALB (albumin)
- BAX (BCL2 associated X, apoptosis regulator)
- CAT (catalase)
- CCL22 (C-C motif chemokine ligand 22)
- CLU (clusterin)
- COX5A (cytochrome c oxidase subunit 5A)
- COX8A (cytochrome c oxidase subunit 8A)
- CPOX (coproporphyrinogen oxidase)
- DNER (delta/notch like EGF repeat containing)
- FABP3 (fatty acid binding protein 3)
- FGB (fibrinogen beta chain)
- HP (haptoglobin)
- HSPA4 (heat shock protein family A (Hsp70) member 4)
- HSPA5 (heat shock protein family A (Hsp70) member 5)
- IL17A (interleukin 17A)
- IL37 (interleukin 37)
- IL6 (interleukin 6)
- LGALS3 (galectin 3)
- MB (myoglobin)
- MMP9 (matrix metallopeptidase 9)
- MSC (musculin)
- MTHFR (methylenetetrahydrofolate reductase)
- NCAPG2 (non-SMC condensin II complex subunit G2)
- NLRP3 (NLR family pyrin domain containing 3)
- NOS3 (nitric oxide synthase 3)
- NPPB (natriuretic peptide B)
- PPP1R2C (PPP1R2 family member C)
- PPP6R3 (protein phosphatase 6 regulatory subunit 3)
- PRMT5 (protein arginine methyltransferase 5)
- SERPINA5 (serpin family A member 5)
- SERPINC1 (serpin family C member 1)
- SERPINE1 (serpin family E member 1)
- SLC2A4 (solute carrier family 2 member 4)
- SLC30A6 (solute carrier family 30 member 6)
- SLC6A6 (solute carrier family 6 member 6)
- SOD1 (superoxide dismutase 1)
- TLR4 (toll like receptor 4)
- TNF (tumor necrosis factor)
- VEGFA (vascular endothelial growth factor A)

Link: https://www.disgenet.org/browser/0/1/0/C0340293
